Cerebroretinal Microangiopathy with Calcifications and Cysts
Homo sapiens, Rat Genome Database disease ontology annotations

Identifier: DOID:9003025
Synonyms: Coats Plus Syndrome; CRMCC
Parent terms: is a visual epilepsy; is a calcinosis; is a Coats disease; is a Leukoencephalopathies; is a Central Nervous System Cysts; is a Ataxia; is a Muscle Spasticity; is a Brain Neoplasms
Child terms with annotated genes: Cerebroretinal Microangiopathy with Calcifications and Cysts 3 (1); Cerebroretinal Microangiopathy with Calcifications and Cysts 1 (1); Cerebroretinal Microangiopathy with Calcifications and Cysts 2 (1)
Evidence codes: EXP inferred from experiment; IAGP association of genotype and phenotype

Genes annotated directly (2):
- CTC1 (CST telomere replication complex component 1): EXP from CTD; IAGP from ClinVar PMID:22267198
- STN1 (STN1 subunit of CST complex): EXP from CTD

Further genes annotated to more specific terms (1):
POT1
